GO term: negative regulation of Wnt signaling pathway
Species: Macaca mulatta
Database: Gene Ontology annotations
Description: Any process that stops, prevents, or reduces the frequency, rate or extent of the Wnt signaling pathway.
Identifier: GO:0030178
Synonyms: down regulation of frizzled signaling pathway; down regulation of Wnt receptor signaling pathway; down-regulation of frizzled signaling pathway; down-regulation of Wnt receptor signaling pathway; downregulation of frizzled signaling pathway; downregulation of Wnt receptor signaling pathway
Parent terms: is a negative regulation of signal transduction; is a regulation of Wnt signaling pathway
Regulates: negatively regulates Wnt signaling pathway
Child terms with annotated genes: negative regulation of Wnt signaling pathway involved in heart development (1); Wnt receptor catabolic process (2); negative regulation of canonical Wnt signaling pathway (106); negative regulation of non-canonical Wnt signaling pathway (4)
Aspect: biological process
Evidence codes: IBA biological aspect of ancestor; IEA electronic annotation

Genes annotated directly (1):
- NKD1 (NKD inhibitor of WNT signaling pathway 1): involved in, IEA; IBA

Genes annotated directly: involved in, IEA (28):
APCDD1L HIC1 RNF43 AXIN1 DKK4 NOTUM TRABD2A DKK1 SOX30 DACT3 TLE1 APC2 SFRP1 DKK3 DACT1 ZNRF3 AXIN2 SOX17 LZTS2 SFRP2 CHD8 NLK WWOX APC NFATC4
TAX1BP3 DKK2 FRZB

Genes annotated directly: involved in, IBA (4):
- C11H12orf43 (chromosome 11 C12orf43 homolog)
- CBY1 (chibby 1, beta catenin antagonist)
- SHISA2 (shisa family member 2)
- SOST (sclerostin)

Genes annotated directly: involved in, IBA; IEA (6):
- TRABD2B (TraB domain containing 2B)
- GRB10 (growth factor receptor bound protein 10)
- NXN (nucleoredoxin)
- NKD2 (NKD inhibitor of WNT signaling pathway 2)
- APCDD1 (APC down-regulated 1)
- SOSTDC1 (sclerostin domain containing 1)

Further genes annotated to more specific terms (86):
- CCDC88C (coiled-coil domain containing 88C)
- TLE3 (TLE family member 3, transcriptional corepressor)
- ALPK2 (alpha kinase 2)
- CDON (cell adhesion associated, oncogene regulated)
- KREMEN1 (kringle containing transmembrane protein 1)
- FZD6 (frizzled class receptor 6)
- RNF213 (ring finger protein 213)
- LATS1 (large tumor suppressor kinase 1)
- AMER1 (APC membrane recruitment protein 1)
- TPBG (trophoblast glycoprotein)
- CLSTN1 (calsyntenin 1)
- LATS2 (large tumor suppressor kinase 2)
- TPBGL (trophoblast glycoprotein like)
- SHISA6 (shisa family member 6)
- DRAXIN (dorsal inhibitory axon guidance protein)
- TMEM170B (transmembrane protein 170B)
- A0A1D5RI02
- SOX9 (SRY-box transcription factor 9)
- CYLD (CYLD lysine 63 deubiquitinase)
- JADE1 (jade family PHD finger 1)
- CTNNB1 (catenin beta 1)
- GLI1 (GLI family zinc finger 1)
- PRICKLE1 (prickle planar cell polarity protein 1)
- NPHP4 (nephrocystin 4)
- STK3 (serine/threonine kinase 3)
- MCC (MCC regulator of WNT signaling pathway)
- APOE (apolipoprotein E)
- PRKN (parkin RBR E3 ubiquitin protein ligase)
- EMD (emerin)
- SFRP5 (secreted frizzled related protein 5)
- MESP1 (mesoderm posterior bHLH transcription factor 1)
- LIMD1 (LIM domain containing 1)
- FERMT1 (FERM domain containing kindlin 1)
- AMER2 (APC membrane recruitment protein 2)
- LRP4 (LDL receptor related protein 4)
- FRMD8 (FERM domain containing 8)
- LOC706619 (transducin-like enhancer protein 4)
- UBAC2 (UBA domain containing 2)
- TLE2 (TLE family member 2, transcriptional corepressor)
- OTUD5 (OTU deubiquitinase 5)
- RBMS3 (RNA binding motif single stranded interacting protein 3)
- GSK3B (glycogen synthase kinase 3 beta)
- SOX13 (SRY-box transcription factor 13)
- AMFR (autocrine motility factor receptor)
- SNAI2 (snail family transcriptional repressor 2)
- GREM1 (gremlin 1, DAN family BMP antagonist)
- SFRP4 (secreted frizzled related protein 4)
- DDIT3 (DNA damage inducible transcript 3)
- TMEM131L (transmembrane 131 like)
- PTPRO (protein tyrosine phosphatase receptor type O)
- WNT11 (Wnt family member 11)
- TMEM88 (transmembrane protein 88)
- CTNNBIP1 (catenin beta interacting protein 1)
- NPHP3 (nephrocystin 3)
- WWTR1 (WW domain containing transcription regulator 1)
- TLE6 (TLE family member 6, subcortical maternal complex member)
- RUVBL2 (RuvB like AAA ATPase 2)
- CSNK1A1L (casein kinase 1 alpha 1 like)
- STK4 (serine/threonine kinase 4)
- STK11 (serine/threonine kinase 11)
- SOX10 (SRY-box transcription factor 10)
- DKKL1 (dickkopf like acrosomal protein 1)
- EGR1 (early growth response 1)
- MAD2L2 (mitotic arrest deficient 2 like 2)
- CSNK1A1 (casein kinase 1 alpha 1)
- SDHAF2 (succinate dehydrogenase complex assembly factor 2)
- DAB2 (DAB adaptor protein 2)
- NHERF1 (NHERF family PDZ scaffold protein 1)
- PTPRU (protein tyrosine phosphatase receptor type U)
- MDK (midkine)
- INVS (inversin)
- TCF7L2 (transcription factor 7 like 2)
- IGFBP1 (insulin like growth factor binding protein 1)
- TMEM64 (transmembrane protein 64)
- BICC1 (BicC family RNA binding protein 1)
- LMBR1L (limb development membrane protein 1 like)
- IGFBP4 (insulin like growth factor binding protein 4)
- TMEM278 (transmembrane protein 278)
- BMP2 (bone morphogenetic protein 2)
- IGFBP2 (insulin like growth factor binding protein 2)
- PFDN5 (prefoldin subunit 5)
- TLE7 (TLE family member 7)
- GLI3 (GLI family zinc finger 3)
- NOG (noggin)
- WNT5A (Wnt family member 5A)
- DAB2IP (DAB2 interacting protein)
